Organism: Mus musculus
Source: Gene Ontology annotations
Aspect: molecular function
Evidence codes: IBA biological aspect of ancestor; IEA electronic annotation; ISO sequence orthology; ISS sequence or structural similarity

Genes annotated directly (9):
- Fmo1: enables, IEA; ISS; IBA; ISO
- Fmo13: enables, IEA
- Fmo2: enables, IEA; IBA; ISO
- Fmo3: enables, IEA; ISS; IBA; ISO
- Fmo4: enables, IEA; IBA
- Fmo5: enables, IEA; ISS; IBA; ISO
- Fmo6: enables, IEA; IBA
- Fmo9: enables, IEA
- Gm4847 (predicted gene 4847): enables, IEA; IBA

GO term: N,N-dimethylaniline monooxygenase activity
Catalysis of the reaction: N,N-dimethylaniline + NADPH + H+ + O2 = N,N-dimethylaniline N-oxide + NADP+ + H2O.
Identifier: GO:0004499
Synonyms: dimethylaniline monooxygenase (N-oxide-forming) activity; methylphenyltetrahydropyridine N-monooxygenase activity
Parent terms: is a oxidoreductase activity, acting on paired donors, with incorporation or reduction of molecular oxygen, NAD(P)H as one donor, and incorporation of one atom of oxygen
